# GO0060018 astrocyte fate commitment

Organism: Mus musculus
Source: miEAA, miRWalk GO mature

microRNAs (5):
- mmu-miR-17-5p
- mmu-miR-126a-5p
- mmu-miR-126a-3p
- mmu-miR-124-3p
- mmu-miR-145a-5p
